# monounsaturated fatty acid biosynthetic process (GO:1903966)

Organism: Mus musculus
Source: miEAA, GO Annotations indirect mature

microRNAs (34):
- mmu-miR-804
- mmu-miR-15a-5p
- mmu-miR-24-3p
- mmu-miR-7b-5p
- mmu-miR-466e-5p
- mmu-miR-5135
- mmu-miR-691
- mmu-miR-3074-5p
- mmu-miR-1187
- mmu-miR-9-5p
- mmu-miR-223-3p
- mmu-miR-1195
- mmu-miR-466k
- mmu-miR-3102-5p
- mmu-miR-297a-5p
- mmu-miR-3473d
- mmu-miR-3473c
- mmu-miR-1927
- mmu-miR-181a-5p
- mmu-miR-674-5p
- mmu-miR-466p-5p
- mmu-miR-124-3p
- mmu-let-7e-5p
- mmu-miR-149-5p
- mmu-miR-466l-5p
- mmu-miR-362-5p
- mmu-miR-135a-5p
- mmu-miR-3089-5p
- mmu-miR-466i-5p
- mmu-miR-466d-5p
- mmu-miR-3470a
- mmu-miR-135b-5p
- mmu-miR-466a-5p
- mmu-miR-541-5p
